Organism: Homo sapiens
Source: Gene Ontology annotations
Aspect: molecular function
Evidence codes: IBA biological aspect of ancestor; IDA direct assay; IEA electronic annotation

Genes annotated directly (1):
- CTH: enables, IDA PMID:10212249; IDA PMID:19019829; IDA PMID:19428278; IBA; 1 more

GO term: cystathionine gamma-lyase activity
Catalysis of the reaction: L-cystathionine + H2O = 2-oxobutanoate + L-cysteine + NH4+.
Identifier: GO:0004123
Parent terms: is a carbon-sulfur lyase activity
